Compound: HALOTHANE
Species: Homo sapiens
Database: DGIdb

Targets (32):
- ATP5F1D (ATP synthase F1 subunit delta): TEND, TdgClinicalTrial
- CACNA1S (calcium voltage-gated channel subunit alpha1 S): PharmGKB
- CYP2A6 (cytochrome P450 family 2 subfamily A member 6): PharmGKB
- GABRA1 (gamma-aminobutyric acid type A receptor subunit alpha1): positive modulator; ChEMBL
- GABRA2 (gamma-aminobutyric acid type A receptor subunit alpha2): positive modulator; ChEMBL
- GABRA3 (gamma-aminobutyric acid type A receptor subunit alpha3): positive modulator; ChEMBL
- GABRA4 (gamma-aminobutyric acid type A receptor subunit alpha4): positive modulator; ChEMBL
- GABRA5 (gamma-aminobutyric acid type A receptor subunit alpha5): positive modulator; ChEMBL
- GABRA6 (gamma-aminobutyric acid type A receptor subunit alpha6): positive modulator; ChEMBL
- GABRB1 (gamma-aminobutyric acid type A receptor subunit beta1): positive modulator; ChEMBL
- GABRB2 (gamma-aminobutyric acid type A receptor subunit beta2): positive modulator; ChEMBL
- GABRB3 (gamma-aminobutyric acid type A receptor subunit beta3): positive modulator; ChEMBL
- GABRD (gamma-aminobutyric acid type A receptor subunit delta): positive modulator; ChEMBL
- GABRE (gamma-aminobutyric acid type A receptor subunit epsilon): positive modulator; ChEMBL
- GABRG1 (gamma-aminobutyric acid type A receptor subunit gamma1): positive modulator; ChEMBL
- GABRG2 (gamma-aminobutyric acid type A receptor subunit gamma2): positive modulator; ChEMBL
- GABRG3 (gamma-aminobutyric acid type A receptor subunit gamma3): positive modulator; ChEMBL
- GABRP (gamma-aminobutyric acid type A receptor subunit pi): positive modulator; ChEMBL
- GABRQ (gamma-aminobutyric acid type A receptor subunit theta): positive modulator; ChEMBL
- GLRA1 (glycine receptor alpha 1): positive modulator; ChEMBL
- GLRB (glycine receptor beta): positive modulator; ChEMBL
- HSD17B10 (hydroxysteroid 17-beta dehydrogenase 10): DTC
- KCNK10 (potassium two pore domain channel subfamily K member 10): activator, potentiator; ChEMBL, GuideToPharmacology
- KCNK12 (potassium two pore domain channel subfamily K member 12): inhibitor; GuideToPharmacology
- KCNK13 (potassium two pore domain channel subfamily K member 13): inhibitor; GuideToPharmacology
- KCNK18 (potassium two pore domain channel subfamily K member 18): potentiator; ChEMBL
- KCNK2 (potassium two pore domain channel subfamily K member 2): activator, potentiator; ChEMBL, GuideToPharmacology
- KCNK3 (potassium two pore domain channel subfamily K member 3): activator, potentiator; ChEMBL, GuideToPharmacology
- KCNK5 (potassium two pore domain channel subfamily K member 5): activator; GuideToPharmacology
- KCNK9 (potassium two pore domain channel subfamily K member 9): activator, potentiator; ChEMBL, GuideToPharmacology
- RYR1 (ryanodine receptor 1): PharmGKB
- TRPM3 (transient receptor potential cation channel subfamily M member 3): blocker; GuideToPharmacology
